Organism: Bos taurus
Source: Gene Ontology annotations
Aspect: biological process
Evidence codes: IEA electronic annotation

Genes annotated directly (2):
- ERCC1 (ERCC excision repair 1, endonuclease non-catalytic subunit): involved in, IEA
- ERCC4 (ERCC excision repair 4, endonuclease catalytic subunit): involved in, IEA

GO term: negative regulation of protection from non-homologous end joining at telomere
Any process that stops, prevents or reduces the frequency, rate or extent of protection from non-homologous end joining at telomere.
Identifier: GO:1905765
Synonyms: down regulation of protection from NHEJ-mediated telomere fusion; down regulation of protection from non-homologous end joining at telomere; down-regulation of protection from NHEJ-mediated telomere fusion; down-regulation of protection from non-homologous end joining at telomere; downregulation of protection from NHEJ-mediated telomere fusion; downregulation of protection from non-homologous end joining at telomere
Parent terms: is a negative regulation of telomere capping; is a negative regulation of telomere maintenance in response to DNA damage; is a regulation of protection from non-homologous end joining at telomere
Regulates: negatively regulates protection from non-homologous end joining at telomere
